GO term: N-terminal peptidyl-methionine acetylation
Species: Rattus norvegicus
Database: Gene Ontology annotations
Description: The acetylation of the N-terminal methionine of proteins to form the derivative N-acetyl-L-methionine.
Identifier: GO:0017196
Parent terms: is a N-terminal protein amino acid acetylation; is a peptidyl-methionine modification
Aspect: biological process
Evidence codes: ISS sequence or structural similarity

Genes annotated directly (1):
- Naa60 (N(alpha)-acetyltransferase 60, NatF catalytic subunit): involved in, ISS
